triosephosphate isomerase deficiency
Rattus norvegicus, Rat Genome Database disease ontology annotations

A glucose metabolism disorder that is characterized by chronic haemolytic anaemia, cardiomyopathy, susceptibility to infections and severe neurological dysfunction, and has material basis in the triosephosphate isomerase enzyme (TPI1) gene inherited as an autosomal recessive trait.

Identifier: DOID:0050884
Synonyms: TPID; triose phosphate-isomerase deficiency
Parent terms: is a congenital nonspherocytic hemolytic anemia; is a glucose metabolism disease
Evidence codes: ISO sequence orthology; ISS sequence or structural similarity

Genes annotated directly (1):
- Tpi1 (triosephosphate isomerase 1): ISO from CTD; ISO from OMIM; ISO from ClinVar PMID:10910933; 1 more
